Skil (SKI-like proto-oncogene)
Mus musculus, TFLink, small-scale evidence

Targets (5):
- Adam12 (ADAM metallopeptidase domain 12): inferred by curator [TRRUST]; PMID 20457602, 29087512
- Afp (alpha fetoprotein): inferred by curator [TRRUST]; PMID 15657445, 29087512
- Itch (itchy, E3 ubiquitin protein ligase): inferred by curator [TRRUST]; PMID 17591695, 29087512
- Tpt1 (tumor protein, translationally-controlled 1): inferred by curator [TRRUST]; PMID 16966324, 29087512
- Trp53 (transformation related protein 53): inferred by curator [TRRUST]; PMID 29087512, 22805162
